# Arginine Vasotocin

Organism: Homo sapiens
Source: Probes & Drugs

Targets (4):
- OXTR (oxytocin receptor): agonist; biochemical pActivity 9.4
- AVPR2 (arginine vasopressin receptor 2): agonist; biochemical pActivity 7.9
- AVPR1B (arginine vasopressin receptor 1B): agonist; biochemical pActivity 8.0
- AVPR1A (arginine vasopressin receptor 1A): agonist; biochemical pActivity 8.3
